# ZFP91 (ZFP91 zinc finger protein, atypical E3 ubiquitin ligase)

Organism: Homo sapiens
Source: ChEA3 tissue library, colon
Content: genes co-expressed with the factor in samples of this tissue

Co-expressed genes (300):
USP12, KDM3B, CAPRIN1, OSBP, ATAD1, TRIP12, IPO8, ATE1, USP7, ECPAS, CNOT6, GSPT1, PAFAH1B1, ZNF24, GABPA, PDS5A, WAC, FAR1, UBP1, FAM20B, ZC3H11A, PAPOLA, FAM120A, PRDM4, BCLAF1,
SLC38A1, ATMIN, UHMK1, CUL3, DYNC1LI2, KLHDC10, CLTC, DNAJC13, ZNF664, BPNT2, FAM199X, EIF3A, OTUD4, ARHGAP21, MAPK6, FNBP1L, EFCAB14, SHLD2, CDC40, ABCB10, SMC5, PUM2, CDV3, AGGF1, PTPN11,
AHCYL1, STRN, GDI2, TOMM70, LNX2, DNAJC21, NARS1, HOOK1, USP16, RNF6, MED14, SLC25A46, SP1, PDZD8, ATXN1L, TWF1, YWHAZ, MAP3K7, CNOT1, TMEM181, ASB7, UBE3A, SEPTIN2, TMED7, LARP4B,
LATS1, HDLBP, G3BP2, COPB1, FOXJ3, API5, ARPP19, EIF5, PSMD5, FMR1, PRKAA1, MED13, TOP2B, TAF5L, RYK, SYNCRIP, EFR3A, SACM1L, UTP14C, UBTD2, OPA1, TASOR, RAB3GAP1, MAPK1, AP1G1,
GALNT1, ABCD3, SLTM, ARHGAP35, TOPORS, HNRNPU, LSM12P1, ROCK2, SLAIN2, NRAS, DLG1, PTBP3, TLK2, GSK3B, NCKAP1, INO80, NUCKS1, CTBP2, SCYL2, DESI2, FNDC3A, RAD21, GNAQ, PWWP2A, AGFG1,
TASOR2, SOS1, HTATSF1, TRIM44, RBM12, FKTN, UBXN4, ZMYM4, TMEM123, SPIN1, NSD1, ASAP2, ATP2A2, SMC3, ATP2C1, MTIF2, RAD50, PSME4, USP24, MAP4K3, RPS6KA3, MTOR, CMTM4, IBTK, RANBP2,
OSBPL11, HMGXB4, PPM1A, CSDE1, ZHX1, WDR82, LARP1, UFL1, THAP12, CPNE3, MOB1A, HNRNPF, KTN1, TAB2, ANKIB1, DICER1, COPB2, DHX32, PRKAR1A, MTMR2, UBE2K, WAPL, KIAA0232, XPO7, RAB3GAP2,
TPP2, ZDHHC5, BLTP3B, LSM14A, KCTD3, HIPK1, SERBP1, MTREX, ZFP62, OXSR1, CLINT1, TBL1XR1, NUS1, KCMF1, CLPX, RALGAPB, PPP2R5E, ARFGEF2, TJP1, PPP1CC, XRCC5, TCF20, IMPACT, GNB1, WWP1,
EPC2, SLC30A9, DNM1L, ZNF770, QSER1, GPR180, CTCF, DDX1, SMC2, PRKAR2A, ARFGEF1, HECTD1, YTHDC2, COPA, RIMOC1, ERBIN, ZSCAN29, AHCTF1, SETD2, ATP13A3, SOCS6, NSD2, PPP1CB, NUP153, ANKRD28,
MAN2A1, CASK, GPD2, CCDC6, AL022067.1, CUL4A, ZBTB38, PPTC7, DDX42, NSD3, ATP5F1B, TGS1, ZNF318, HNRNPK, TOPBP1, ICE1, RANBP9, VDAC1, ARHGEF12, CANX, CCDC43, CARNMT1, VPS54, ZNF41, LYPLA1,
MARCHF7, CDC50A, ANXA7, DENND11, AL109923.1, PRRC2C, HSPA8P15, GSR, EEIG2, YME1L1, DHX9, EML4, RAVER2, NBR1, GPBP1L1, DDAH1, SCAF8, EXOC5, PRP4K, UBE2D3, CD2AP, RC3H2, LNPK, PPP2CA, POLR2M,
PTGFRN, LRP6, MIEF1, PTP4A2, SCARB2, EHF, REV1, MAP3K2, FBXO28, SEPTIN8, COX15, BRWD3, USP22, CTNNA1, SRSF1, SELENOI, MIS12, PPIL4, LMNB1, MANEA, NIPA1, BIVM-ERCC5, SON, DCTN4, BMP2K
